PMC4371880-12885 2015 Article 1101.pdf-13-PAK4 PAK4
Homo sapiens, Enrichr library Rummagene kinases

Study: PMC4371880
Set type: gene sets mined from supplementary tables of open-access papers
Resource: https://rummagene.com/

Genes (37):
PALB2 PARD6B PAX6 PBK PBX2 PBXIP1 PCF11 PCGF3 PCK1 PCNA PCNX2 PCOLCE PCSK6 PDCD2 PDE3A PDGFA PDGFRA PDGFRB PDP1 PDSS1 PDZK1 PDZK1P1 PEBP1 PEX11A PEX6
PFAS PGAM1 PGAM4 PHF3 PHGDH PHKA1 PHKA2 PIGC PIGR PIK3CG PIP5K1B PITRM1
